Organism: Sus scrofa
Source: Gene Ontology annotations
Aspect: molecular function
Evidence codes: IBA biological aspect of ancestor; IEA electronic annotation

Genes annotated directly (3):
- XRCC5 (X-ray repair cross complementing 5): enables, IEA
- NHEJ1 (non-homologous end joining factor 1): enables, IBA; IEA
- XRCC6 (X-ray repair cross complementing 6): contributes to, IEA

GO term: DNA end binding
Binding to DNA ends exposed by the creation of double-strand breaks (DSBs).
Identifier: GO:0045027
Parent terms: is a DNA binding
